hereditary sensory and autonomic neuropathy type 1
Saccharomyces cerevisiae S288C, Alliance of Genome Resources disease annotations

A hereditary sensory and autonomic neuropathy characterized by slowly progressing, prominent, predominantly distal sensory loss and autonomic disturbances with juvenile or adult onset and autosomal dominant inheritance.

Identifier: DOID:0070162
Synonyms: hereditary sensory and autonomic neuropathy type I; hereditary sensory neuropathy type 1; hereditary sensory neuropathy type I; HSAN1; HSN1
Parent terms: is a hereditary sensory and autonomic neuropathy; is a autosomal dominant disease
Child terms with annotated genes: hereditary sensory and autonomic neuropathy type 1A (1); hereditary sensory and autonomic neuropathy type 1C (1)
Evidence codes: IEA electronic annotation

Associated genes (2):
- LCB1 (serine C-palmitoyltransferase LCB1): implicated via orthology, IEA based on Spt-I (Dme)
- LCB2 (serine C-palmitoyltransferase LCB2): implicated via orthology, IEA based on lace (Dme)
